Organism: Mus musculus
Source: miEAA, GO Annotations mature

microRNAs (2):
mmu-miR-133a-3p, mmu-miR-1a-3p

microRNA set: negative regulation of cardiac muscle hypertrophy (GO:0010614)
